Organism: Homo sapiens
Source: miEAA, miRWalk GO mature

microRNAs (80):
- hsa-miR-504-5p
- hsa-miR-148a-3p
- hsa-mir-491
- hsa-miR-451a
- hsa-miR-1-3p
- hsa-miR-500a-5p
- hsa-miR-23a-3p
- hsa-miR-143-3p
- hsa-miR-18a-3p
- hsa-miR-31-5p
- hsa-miR-133a-3p
- hsa-miR-26b-5p
- hsa-miR-302d-3p
- hsa-miR-150-5p
- hsa-miR-126-5p
- hsa-miR-25-3p
- hsa-miR-99a-5p
- hsa-miR-100-5p
- hsa-miR-101-3p
- hsa-miR-296-3p
- hsa-miR-215-5p
- hsa-miR-1301-3p
- hsa-miR-302c-3p
- hsa-miR-491-5p
- hsa-miR-744-5p
- hsa-let-7b
- hsa-miR-15a-5p
- hsa-miR-877-3p
- hsa-let-7f-5p
- hsa-miR-186-5p
- hsa-miR-193b-3p
- hsa-miR-148b-3p
- hsa-miR-9-5p
- hsa-miR-16-5p
- hsa-miR-365a-3p
- hsa-miR-484
- hsa-miR-124-3p
- hsa-miR-27a-3p
- hsa-miR-125a-5p
- hsa-let-7c-5p
- hsa-miR-99b-5p
- hsa-let-7b-5p
- hsa-miR-155-5p
- hsa-let-7a-5p
- hsa-miR-181c-5p
- hsa-miR-224-5p
- hsa-miR-127-3p
- hsa-miR-23b-3p
- hsa-miR-324-5p
- hsa-miR-24-3p
- hsa-miR-302b-3p
- hsa-miR-185-5p
- hsa-miR-125b-5p
- hsa-miR-192-5p
- hsa-miR-30a-5p
- hsa-let-7e-5p
- hsa-miR-877-5p
- hsa-miR-98-5p
- hsa-miR-146a-5p
- hsa-miR-21-5p
- hsa-miR-126-3p
- hsa-miR-130b-3p
- hsa-miR-183-5p
- hsa-miR-144-3p
- hsa-miR-19b-3p
- hsa-miR-335-5p
- hsa-let-7g-5p
- hsa-miR-122-5p
- hsa-miR-212-3p
- hsa-miR-93-5p
- hsa-miR-99b-3p
- hsa-miR-130a-3p
- hsa-miR-296-5p
- hsa-miR-302a-3p
- hsa-miR-15b-5p
- hsa-miR-103a-3p
- hsa-miR-149-3p
- hsa-miR-181b-5p
- hsa-miR-197-3p
- hsa-miR-181a-5p

microRNA set: GO0007281 germ cell development
